# single-stranded 3'-5' DNA helicase activity

Organism: Candidozyma auris
Source: Gene Ontology annotations
Aspect: molecular function
Evidence codes: IEA electronic annotation

Catalysis of the reaction: ATP + H2O = ADP + phosphate, in the presence of single-stranded DNA; drives the unwinding of the DNA helix in the direction 3' to 5'.

Genes annotated directly (3):
- B9J08_001105: contributes to, IEA
- B9J08_002424: contributes to, IEA
- B9J08_003467: contributes to, IEA

Identifier: GO:1990518
Parent terms: is a single-stranded DNA helicase activity; is a 3'-5' DNA helicase activity
